Organism: Homo sapiens
Source: Probes & Drugs

Targets (6):
- WNT3A (Wnt family member 3A): cellular pActivity 6.67
- CYP3A4 (cytochrome P450 family 3 subfamily A member 4): biochemical pActivity 5.24
- TNKS (tankyrase): biochemical pActivity 7.1
- AXIN2 (axin 2): cellular pActivity 6.15
- TNKS2 (tankyrase 2): biochemical pActivity 7.52
- CYP2C9 (cytochrome P450 family 2 subfamily C member 9): biochemical pActivity 4.68

Compound: TC-E 5001
